# mechanically gated channel activity (GO:0022833)

Organism: Danio rerio
Source: FishEnrichr library GO Molecular Function 2018
Set type: genes annotated to a Gene Ontology molecular function

Genes (13):
tmc6b, tmc1, si:dkey-11f4, tmc5, tmc4, piezo1, tmc2b, trpn1, trpa1a, tmc8, si:dkey-15b23, tmc2a, trpa1b
